Myocardium
Homo sapiens, miEAA, miRWalk Organs mature

microRNAs (6):
hsa-miR-155-5p, hsa-miR-133b, hsa-miR-499a-5p, hsa-miR-1-3p, hsa-miR-499b-5p, hsa-miR-133a-3p
